NCF2
Homo sapiens, Harmonizome dataset Pathway Commons Protein-Protein Interactions

neutrophil cytosolic factor 2. This gene encodes neutrophil cytosolic factor 2, the 67-kilodalton cytosolic subunit of the multi-protein NADPH oxidase complex found in neutrophils. This oxidase produces a burst of superoxide which is delivered to the lumen of the neutrophil phagosome. Mutations in this gene, as well as in other NADPH oxidase subunits, can result in chronic granulomatous disease, a disease that causes recurrent infections by catalase-positive organisms. Alternative splicing results in multiple transcript variants encoding different isoforms. [provided by RefSeq, Jun 2010] (NCBI Entrez Gene Database, 4688)

Link: http://www.ncbi.nlm.nih.gov/gene/4688
Set type: interacting protein
Association: protein-protein associations from low-throughput or high-throughput protein-protein interaction data
Measurement: association by data aggregation

Genes (22):
- ACTB (actin beta)
- CDC42 (cell division cycle 42)
- CYBA (cytochrome b-245 alpha chain)
- CYBB (cytochrome b-245 beta chain)
- DAXX (death domain associated protein)
- GNAI1 (G protein subunit alpha i1)
- GNAI2 (G protein subunit alpha i2)
- GNAI3 (G protein subunit alpha i3)
- GNB1 (G protein subunit beta 1)
- KIFAP3 (kinesin associated protein 3)
- MAPK1 (mitogen-activated protein kinase 1)
- NCF1 (neutrophil cytosolic factor 1)
- NCF4 (neutrophil cytosolic factor 4)
- PAK1 (p21 (RAC1) activated kinase 1)
- PRDX6 (peroxiredoxin 6)
- PRKDC (protein kinase, DNA-activated, catalytic subunit)
- RAC1 (Rac family small GTPase 1)
- RAC2 (Rac family small GTPase 2)
- S100A8 (S100 calcium binding protein A8)
- SYTL1 (synaptotagmin like 1)
- TRAF4 (TNF receptor associated factor 4)
- UBD (ubiquitin like modifier D)
